Disease: Radiation Syndrome
Species: Homo sapiens
Database: DisGeNET, all sources
UMLS: C0034535
Class: Disease or Syndrome

Score 0.3 or more (1):
SOD2

Score below 0.1, mostly text-mined (13):
CSF3 MPL TP53 CSF2 EPO FGF2 FGF13 IL11 TLR2 TXN EEF1E1 RIPK3 MPRIP
